MRPS23
Homo sapiens, miEAA, miRTarBase mature

microRNAs (79):
- hsa-miR-593-3p
- hsa-miR-431-5p
- hsa-miR-490-3p
- hsa-miR-5693
- hsa-miR-504-3p
- hsa-miR-6515-3p
- hsa-miR-891a-3p
- hsa-miR-574-5p
- hsa-miR-6883-5p
- hsa-miR-6895-3p
- hsa-miR-92b-3p
- hsa-miR-658
- hsa-miR-4511
- hsa-miR-4662b
- hsa-miR-4676-5p
- hsa-miR-5689
- hsa-miR-5586-3p
- hsa-miR-6818-3p
- hsa-miR-1236-3p
- hsa-miR-6508-3p
- hsa-miR-3672
- hsa-miR-6780a-5p
- hsa-miR-1273h-5p
- hsa-miR-455-3p
- hsa-miR-6869-5p
- hsa-miR-3689a-3p
- hsa-miR-7106-5p
- hsa-miR-6785-5p
- hsa-miR-503-5p
- hsa-miR-7110-3p
- hsa-miR-8055
- hsa-miR-575
- hsa-miR-6817-3p
- hsa-miR-1257
- hsa-miR-4726-5p
- hsa-miR-4691-3p
- hsa-miR-6733-3p
- hsa-miR-6805-3p
- hsa-miR-3135b
- hsa-miR-377-5p
- hsa-miR-6831-5p
- hsa-miR-3174
- hsa-miR-1202
- hsa-miR-3157-5p
- hsa-miR-6516-5p
- hsa-miR-3194-5p
- hsa-miR-6864-3p
- hsa-miR-4728-5p
- hsa-miR-6779-5p
- hsa-miR-30b-3p
- hsa-miR-3689b-3p
- hsa-miR-6086
- hsa-miR-4426
- hsa-miR-193a-5p
- hsa-miR-149-3p
- hsa-miR-4524a-3p
- hsa-miR-5691
- hsa-miR-181b-5p
- hsa-miR-6799-5p
- hsa-miR-194-3p
- hsa-miR-5698
- hsa-miR-4638-5p
- hsa-miR-320e
- hsa-miR-1307-3p
- hsa-miR-129-5p
- hsa-miR-3194-3p
- hsa-miR-16-5p
- hsa-miR-6499-3p
- hsa-miR-3972
- hsa-miR-122-5p
- hsa-miR-7851-3p
- hsa-miR-3689c
- hsa-miR-25-5p
- hsa-miR-338-3p
- hsa-miR-4647
- hsa-miR-4640-5p
- hsa-miR-6873-3p
- hsa-miR-143-5p
- hsa-miR-3192-5p
